Organism: Nakaseomyces glabratus CBS 138
Source: Gene Ontology annotations
Aspect: molecular function
Evidence codes: IEA electronic annotation

Genes annotated directly (2):
- CAGL0G05049g: enables, IEA
- CAGL0K03487g: enables, IEA

GO term: Arp2/3 complex binding
Binding to an Arp2/3 complex, a protein complex that contains two actin-related proteins, Arp2 and Arp3, and five novel proteins (ARPC1-5).
Identifier: GO:0071933
Parent terms: is a protein-containing complex binding
